# MKX (mohawk homeobox)

Organism: Homo sapiens
Source: ChEA3 tissue library, skin
Content: genes co-expressed with the factor in samples of this tissue

Co-expressed genes (300):
PRSS12 ALPK2 LMO7 MYLK TNS3 WNT5A FMN2 CITED2 ZHX3 TWIST2 NRSN2 ALDH3B1 SULF1 DSEL TRAM2 MAP1A SOCS5 COL12A1 RECK GALNS PCDH18 CCDC71L PRKCA SIM1 LAYN
PARVA SEPTIN11 CDH11 MXRA8 IRAG1 AHRR LPAR1 FRMD6 SYPL2 EXT1 SCN8A MTCL1 PKD2 TBX3 TMEM47 CLMP CD248 DDR2 SEC24D THY1 NFATC4 DRAM1 KIRREL3 SHOX2 RP11-182J1.11
MOXD1 FBN1 PCOLCE RP13-483F6.2 ST13P4 ADAMTS1 MRC2 PAPSS2 TMEM89 HEG1 MTCYBP2 GREM1 DCBLD1 MAB21L1 PPP1R12BP2 TRBV26OR9-2 COL6A3 HOXA11 CRIM1 ZNF239 PRR16 GABARAPL1 EFEMP2 CLIP3 MGLL
COL1A2 ARMC9 ADAM33 CCN1 LOXL3 CALD1 CREB3L1 KANK2 TCEAL3 USP53 ASPH MAGED1 OXTR S1PR3 ZSCAN26 VASN ZNF667 RNF150 DCLK2 MRGPRF RP11-270F18.2 MME RP11-177A2.5 GPR176 DAB2
CYCSP10 ANPEP FBLN5 PIGFP2 CERCAM ADAMTS2 VN1R82P FBLN1 CAVIN1 ZNF528 COL5A2 CHST14 CDIN1 TMEM119 ATP8B1 SSTR1 COLEC12 CDC42EP3 CNTNAP1 NRP1 CACNA1C MSRB3 TRIOBP NID2 RAB3B
DKK3 CTIF ADRA1D LAMC1 LBH GRIA3 COPZ2 MMP2 EHD2 HIC1 RGMB FLNC FKBP10 ZCCHC24 STC2 IGFBP5 BET1L PCDHGB5 ALDH1L2 F2RL2 NEK7 BGLAP HDLBP MAN2B2 SLC8A1
FSTL1 GPX8 CBLN3 WDR4 WNT5B HECW1 TBX5 ITGBL1 GDF5 VEGFC RCN3 TEAD1 SHROOM3 PAM PPP1R3C NR2F2 SYNJ2 GAS6 DMPK RP11-46I8.1 FBN2 GRIK2 LMCD1 DLC1 FBLN2
AMOTL2 RP11-609L3.1 ATP2B4 PXDN CKAP4 LOX MASP1 TLE4 LAMA2 CLEC11A B3GNT9 RP13-150K15.1 KCTD10 RP11-757C15.4 TRHDE PDE1C LPIN2 NUMBL P3H1 SLC9A6 RTL8C FKBP9 LAMB2 GALNT10 C12orf75
RP11-94P14.1 IGFBP4 NID1 SEMA5A NTN4 MAP3K12 KITLG TIMP3 PRKG1 CCBE1 SSC5D OR1J4 EMILIN1 SYT11 EEF1B2P3 BACE1 LOXL2 SPOCK1 BDNF TSPAN5 RP11-224O19.5 C14orf132 FEZ2 SMPD1 MTARC2
SGIP1 HDAC7 TPM2 AC008522.1 NIT1 ATP6V0CP3 TGOLN2 CH17-39B16.1 CTD-2228K2.1 RP11-529G21.3 MYADM GLIS2 RNF216 CPXM2 FAP SNX6 PLXNA3 PIP5K1C PDE4A GPSM1 PAMR1 TNS2 HOXA13 EID3 IRS1
FBXL7 GOLM2 AFAP1 TGFB1I1 CALU EHD3 NAV1 CUL4B MCFD2 CYB5R3 MYL9 ATP8B2 KCNK2 LIMK1 OLFML3 TLN1 TRNP1 TXNRD1 FNDC3B SLC2A10 THBS1 BAG2 CD99 ITGA4 ADGRA2
PDGFRA SGCB SPEG RPS20P22 CEMIP RAI14 ADAMTSL1 PBX1 TSHZ1 CSF1 PDGFRB MAML2 LOXL1 CD99L2 ENG RAB11FIP5 FARP1 FERMT2 SLIT2 TLN2 MXRA7 ANGPT1 SYDE1 CALHM2 CDYL2
